negative regulation of endoplasmic reticulum stress-induced intrinsic apoptotic signaling pathway
Macaca mulatta, Gene Ontology annotations

Any process that stops, prevents or reduces the frequency, rate or extent of an endoplasmic reticulum stress-induced intrinsic apoptotic signaling pathway.

Identifier: GO:1902236
Synonyms: down regulation of apoptosis in response to ER stress; down regulation of apoptosis triggered by ER stress; down regulation of endoplasmic reticulum stress-induced apoptosis; down regulation of ER stress-induced apoptosis; down regulation of intrinsic apoptotic signaling pathway in response to endoplasmic reticulum stress; down regulation of intrinsic apoptotic signaling pathway induced by endoplasmic reticulum stress
Parent terms: is a regulation of endoplasmic reticulum stress-induced intrinsic apoptotic signaling pathway; is a negative regulation of response to endoplasmic reticulum stress; is a negative regulation of intrinsic apoptotic signaling pathway
Regulates: negatively regulates intrinsic apoptotic signaling pathway in response to endoplasmic reticulum stress
Child terms with annotated genes: negative regulation of endoplasmic reticulum stress-induced neuron intrinsic apoptotic signaling pathway (2)
Aspect: biological process
Evidence codes: IBA biological aspect of ancestor; IEA electronic annotation

Genes annotated directly (1):
- HERPUD1 (homocysteine inducible ER protein with ubiquitin like domain 1): involved in, IBA; IEA

Genes annotated directly: involved in, IEA (11):
- TMBIM6 (transmembrane BAX inhibitor motif containing 6)
- BCL2L1 (BCL2 like 1)
- LRRK2 (leucine rich repeat kinase 2)
- XBP1 (X-box binding protein 1)
- SYVN1 (synoviolin 1)
- PTPN1 (protein tyrosine phosphatase non-receptor type 1)
- CREB3 (cAMP responsive element binding protein 3)
- PARK7 (Parkinsonism associated deglycase)
- PRKN (parkin RBR E3 ubiquitin protein ligase)
- WFS1 (wolframin ER transmembrane glycoprotein)
- OPA1 (OPA1 mitochondrial dynamin like GTPase)

Further genes annotated to more specific terms (1):
HYOU1
